Organism: Homo sapiens
Source: Probes & Drugs

Targets (11):
- CLK2 (CDC like kinase 2): inhibitor; biochemical pActivity 7.7; cellular pActivity 5.92
- DYRK2 (dual specificity tyrosine phosphorylation regulated kinase 2): biochemical pActivity 5.88; cellular pActivity 5.82
- HIPK2 (homeodomain interacting protein kinase 2): biochemical pActivity 7.54
- GSK3B (glycogen synthase kinase 3 beta): cellular pActivity 5.54
- HIPK3 (homeodomain interacting protein kinase 3): biochemical pActivity 6.8
- DYRK1B (dual specificity tyrosine phosphorylation regulated kinase 1B): biochemical pActivity 6.02; cellular pActivity 5.82
- CLK4 (CDC like kinase 4): inhibitor; biochemical pActivity 7.92; cellular pActivity 5.92
- CLK1 (CDC like kinase 1): inhibitor; biochemical pActivity 8.1; cellular pActivity 5.92
- DYRK1A (dual specificity tyrosine phosphorylation regulated kinase 1A): biochemical pActivity 6.67; cellular pActivity 5.89
- HIPK1 (homeodomain interacting protein kinase 1): biochemical pActivity 6.73
- HIPK4 (homeodomain interacting protein kinase 4): cellular pActivity 5.27

Compound: MU1210
